Organism: Drosophila melanogaster
Source: Alliance of Genome Resources disease annotations
Evidence codes: IEA electronic annotation

Associated genes (2):
- CG32669 (uncharacterized protein): implicated via orthology, IEA based on SLC5A6 (Hsa)
- CG10444 (uncharacterized protein): implicated, CEA (CG10444<JR126>) PMID:38012394; CEA (P{CG10444.S56F}unspecified) PMID:38012394 | implicated via orthology, IEA based on SLC5A6 (Hsa)

Further genes annotated to more specific terms (19):
Bhmt Calr Cbs CG10026 CG10621 CG15553 CG15890 CG30344 CG30345 CG3556 CG42514 CG8008 CG8046 Gpxl Prx1 Prx2 pug sgll tsr

Disease: vitamin metabolic disorder
An inherited metabolic disorder resulting from a deficiency in vitamin or vitamin cofactor transport or metabolism.
Identifier: DOID:0050718
Parent terms: is a inherited metabolic disorder
Child terms with annotated genes: vitamin B12 deficiency (9); combined immunodeficiency and megaloblastic anemia with or without hyperhomocysteinemia (1); familial isolated deficiency of vitamin E (1); pyridoxamine 5'-phosphate oxidase deficiency (1); hereditary folate malabsorption (7)
